Organism: Gallus gallus
Source: miEAA, miRBase Seed family mature

microRNAs (1):
gga-miR-210a-5p

microRNA set: GCCACUG
